Gene list: akr1b1
Species: Homo sapiens
Database: Harmonizome dataset GeneRIF Biological Term Annotations
Description: aldo-keto reductase family 1, member B1 (aldose reductase). This gene encodes a member of the aldo/keto reductase superfamily, which consists of more than 40 known enzymes and proteins. This member catalyzes the reduction of a number of aldehydes, including the aldehyde form of glucose, and is thereby implicated in the development of diabetic complications by catalyzing the reduction of glucose to sorbitol. Multiple pseudogenes have been identified for this gene. The nomenclature system used by the HUGO Gene Nomenclature Committee to define human aldo-keto reductase family members is known to differ from that used by the Mouse Genome Informatics database. [provided by RefSeq, Feb 2009] (NCBI Entrez Gene Database, 231)
Set type: biological term
Association: gene-biological term associations from literature-supported statements describing functions of genes
Measurement: association by literature curation

Genes (10):
AGER, AKR1B1, AKR1B10, CTSH, GFPT2, PARP1, SERPINE1, SORD, THRA, THRB
